Organism: Homo sapiens
Source: Harmonizome dataset TargetScan Predicted Nonconserved microRNA Targets
Set type: microRNA
Association: target gene-microRNA associations predicted using nonconserved miRNA seed sequences
Measurement: association by computational motif search

Genes (628):
NPY, CD1B, ZNF787, SACM1L, LAPTM5, PREB, PLPPR4, MLH3, IL36B, KLK13, CRISPLD1, CYP3A4, ING1, GPATCH8, MIA, TMEM33, ZNF250, BEST1, SYNE4, MATN2, SDAD1, SGMS2, IL17A, ISCU, GRIN2A,
RGL3, IARS1, EIF5, MKX, NUGGC, NAGA, FNIP2, P4HA2, TCHH, SERPINE1, POU2AF2, TMEM248, EFCC1, SHQ1, CAMKK2, AAGAB, FBXO17, NKAIN2, KMT5B, SEPHS2, MGAT4A, ZNF705D, HAAO, RNF224, GZF1,
BEND7, DUT, TMEM216, VAT1, INF2, TSPAN7, C10orf90, FNTB, ICOSLG, SLC71A2, UBE2F, NIPSNAP1, TJAP1, SYT9, STRIP1, ZNF671, ARL10, CALML3, SULT1A3, SULT1A4, FBXO4, TNFAIP3, IPO4, C19orf84, BEND6,
MAMLD1, ZMAT3, GCKR, CD209, SLC6A20, KAT2A, TRMT44, CHURC1-FNTB, H2BC18, MYNN, ADIPOR1, DNAJB12, FBN1, FIBP, PLEKHM1, CASP10, CDK5R2, CNOT4, SYCN, CLCN2, SCN3B, SETD1B, UQCRC2, HSPB7, KLF6,
WIZ, CCK, PLXDC2, TMEM151B, MOSPD2, P2RX7, CRACDL, NANOS2, HHLA2, C2CD2L, SLC25A44, LRRC8A, NEURL1, GPR39, PARVG, CARD14, ADGRB2, PIK3R6, GPR68, OAS2, CCDC13, PLLP, CA12, CLEC3A, DAO,
PFAS, GUCA2B, GLIS3, TMPRSS13, CCNF, TSR2, PDE1C, IL33R, ELAVL1, PAF1, NUS1, RAB3B, IRX2, PLAUR, DDX51, SYNDIG1L, JMJD6, UBOX5, GUCD1, FOXH1, CNIH2, C16orf82, ZNF764, ARC, EFNA4,
SPHK2, COL5A3, TEX56P, WARS1, SLC35E2A, RPS6KA4, PUM2, ZNF341, SHLD1, NAPB, SELENON, CCDC93, YTHDF3, CDH6, NAAA, TBC1D31, TRAIP, CSTPP1, ADGRL3, NOTCH3, CMKLR1, USP11, SPRYD4, ARG2, CAMKV,
LGALS12, FXN, ATP6AP1, HRH3, POTEM, HAS1, SNRNP200, MFSD11, CAPN12, PFKL, KCNG1, ZNF263, HOXA13, CLDN4, RIPK1, BLOC1S3, MYADML2, NKD1, ZNF76, DERL3, GDF5, FBXL18, PSD4, KCNK15, LSAMP,
TRIM7, B3GNT3, PLCD3, FANCC, IMPG2, OPA3, USH2A, SNRPD1, HR, SCMH1, NBPF3, LMTK2, BAZ1B, CLTRN, RNF41, SDHAF2, LSS, CCDC137, ZCCHC3, LRTOMT, RHOJ, STMN1, ADGRA2, GOLGA7, RPL27A,
TESMIN, FUS, SLC6A17, ZNRF1, BRCA1, DNAJB2, LHX5, ADGRD1, FAT2, ANKH, VEGFB, SPON1, GLUD2, VANGL1, FEM1A, TMEM222, GORASP1, EPS8L2, RPA1, MRPL43, HACD3, HES7, MADD, IFITM3, SOX9,
FA2H, CD96, MUC15, KAT7, HDX, WDFY2, HABP2, CCDC27, FAM3A, CNKSR2, TMEM63C, PTPN5, TMX3, ACP1, SP100, GPR84, NBPF11, UGT1A7, GORAB, UGT1A5, UGT1A9, UGT1A4, UGT1A8, UGT1A10, CHAC1,
TMEM43, C2orf68, UGT1A1, IVD, C1orf162, RGMA, OSGIN1, MATR3, UGT1A6, TAB1, ZDHHC5, GSPT1, GDPD5, MYSM1, SMCR8, IFITM2, SFTPB, UGT1A3, PLEKHA5, TRMT2A, RDH16, CDC20B, CEND1, MAP1S, SCML4,
TTYH2, JMJD8, MGME1, LRRC32, GPRC5A, RARRES1, RGCC, ADCY2, VWDE, RNF170, SYT2, ATP5IF1, CEP41, ENTPD2, DCAF5, SPACDR, FUCA2, RUNX2, NOS3, GRK6, FEV, ADCY9, NEUROG1, GLYATL3, NHSL3,
MTMR11, RNF44, RIPOR3, CRYL1, ZKSCAN2, SLN, RBM3, PAFAH2, NXT1, ZNF816-ZNF321P, HES5, ECM2, NEURL1B, MGAT1, POLDIP2, PHF24, ZSCAN25, CD3G, SAYSD1, TMEM231, CLEC4F, NBPF15, CDCA4, ZNF18, MTNAP1,
LHFPL4, ZSWIM3, CD79A, ZFP36L2, MSRA, EIF2S3, SEPTIN4, KNG1, WNT10B, DNAJC25-GNG10, TRAM2, GOLGA6C, TMEM140, ADCYAP1, ARFGAP2, PYCR2, GNG10, MBNL2, PAK5, ARCN1, IQCE, ZNF202, WNT7B, TMEM97, PAX1,
SOCS3, ZMAT2, SIGLEC11, LY9, ADAMTS9, VANGL2, RNF213, SLC9A8, FLVCR2, ZNF469, PDE12, LRRC15, LYPD5, CLRN3, BDNF, CLMN, URB2, SIL1, MMP2, MLX, SLC43A3, MTCH1, SUPT7L, DRP2, KIAA1143,
SCP2, IRS2, ASIC1, MLC1, APH1B, DNAJC24, MRTFB, RAX2, ASB11, OTP, UBAC2, FAM227A, STEAP3, CASQ1, PXN, FIS1, AKAP13, MYLK, BAHCC1, MYO1D, HELZ2, FOLR1, ATP6V0A4, CHD5, ZNF398,
FZD10, PAIP1, PARP8, FGF1, CCDC97, RAB29, GTF2H5, PDLIM5, HAUS4, ZNF488, ARL8B, CALR, C8orf34, NT5DC3, NRCAM, PDZD11, TSPAN18, SIDT2, MKRN2, FAM107A, ZNF14, JCAD, SLCO2B1, IGSF1, LOC100132146,
MSI1, SKI, PCDHA9, MAPK13, PAX3, PTPRN2, FIBIN, PAX9, PRPSAP1, HTATIP2, SHISA9, SPATA2, PPP4R1, CHM, ZNF630, ARSA, GLUD1, CLBA1, NAALADL1, CCN4, USP6NL, SLC8A1, CYC1, UNC5B, CTF1,
NHLH1, TPRG1, SYT12, SPATA19, EVC2, PHYHIPL, TYR, TBC1D22A, PLCD1, TSPYL1, HS6ST3, ALOX15, SERF2, ANKS4B, PROK1, PIP5K1A, SLC25A19, NFKBIA, NCOA7, PHF19, LOC554223, ZCCHC18, ST20-MTHFS, GIPC3, DAGLA,
CYTH2, SART3, RNMT, SYVN1, RNF187, APOLD1, NICN1, TSPAN14, DMKN, IDO2, SUSD5, TRIM27, MFGE8, DNAJC16, MTHFS, ARHGEF4, ESYT1, TCF21, CPT1B, NANOS3, CLXN, ZKSCAN1, CDAN1, WNT3A, PLK2,
C3orf70, GABRA2, TXLNB, ARGFX, P2RY6, ZNF586, STK40, ZSCAN26, ANAPC7, GNG2, FSTL1, GNAT1, KCNA2, EIF3B, MX1, DENND2D, USP30, LRCH1, RLIM, MID2, TENM1, ZNF233, RASL12, ZNF215, EFNA2,
KIF4A, NUDT3, ST3GAL1, CDC42EP4, ZNF384, MOBP, BACE1, NUAK2, PRR30, MAL2, HMGCS2, SLC37A3, PHF11, DR1, OTX1, SORT1, ATG4D, RNF121, FAM3B, CNTN2, NMNAT2, SLC45A3, ELMO1, RPS10-NUDT3, ADAT3,
PPARD, SLC35B4, DNAJC17, MAPRE1, GPR35, SLC6A7, ATP7B, LPCAT1, RAB25, PABPC1L, ASRGL1, SP6, ZNF343, AFF1, RPS6KB1, MSANTD3, DLX4, PLEKHM3, BCL11B, ELP3, SPINK4, SMAP2, DCLK3, DHH, MXRA7,
ZIC4, HCN4, ZNF746, TMEM201, KXD1, UBTF, FBXO46, CARINH, PDZRN3, PRKAG3, CERS1, KHNYN, PPT2, TSPAN5, DLG3, TYW1, ADGRF3, H2BC12, HTR3D, FBLN7, DISC1, NGFR, TYW1B, CCDC142, CMTM3,
PDLIM7, H2AJ, CTC1

Gene set: hsa-miR-4656
Link: http://www.targetscan.org/cgi-bin/targetscan/vert_70/targetscan.cgi?mirg=hsa-miR-4656
